DisGeNET Gene-Disease Associations
Organism: Homo sapiens
Source: Harmonizome
Gene-disease associations sourced from curated repositories, GWAS catalogues, animal models and the scientific literature

Oral Condyloma Acuminatum: TP53
Atrophic Vaginitis: CSH1, CSH2, CYP19A1, ERCC8, HSPA9
Birdshot Chorioretinitis: HLA-A
Alcoholic Liver Damage: APRT, CD14, CYP2E1, GPT, HMOX1, MFAP1
Childhood Cerebellar Neoplasm: XRCC1
Orthostatic Hypertension: ACE, ADRB1, TRIP12
Hamster Fibrosarcoma: TGM2
Symptomatic Torsion Dystonia: CACNA1A
Mitochondrial Short-Chain Enoyl-Coa Hydratase 1 Deficiency: ECHS1
Carcinoma Bone: CTTN, PTHLH
Dystransthyretinemic Euthyroidal Hyperthyroxinemia: TTR
Temporal Pallor Of Optic Disc: CYP1B1, DNM1L, MAG, MYOC, OPA1
Congenital Malaria: HDGFL2, IL1B
Rudimentary Postaxial Polydactyly Of Hands: DHCR7
Drinking Behavior Processes: ALDH2, BRAP, CCDC63, CUX2, HECTD4, MYL2
Leber Plus Disease: MT-ND3, MT-ND4, MT-ND6, NDUFAF5
Fasciitis, Plantar: WASF1, WWP2
Cardiac Paraganglioma: SDHB, SDHC
Factor Xii Deficiency Disease: F12
Amphetamine Withdrawal: SRC
Transient Tic Disorder: DRD4, SLC6A3
Mass Of Thyroid Gland: CALCA, NOS3, SLC26A4, SMUG1
Chromosome 18Q Syndrome: GH1, MBP, SERPINB3, SERPINB4
Dipsogenic Diabetes Insipidus: AQP2, AVP
Postpartum Cardiomyopathy: APLNR, CTSD, MMRN1, PRL, STAT3
Myopic Choroidal Neovascularization: ADA2, CIAO3, PGF, PLXNA2, PRDM5, VEGFA
Discitis: AMH, CRP, LMNA, SMUG1
Dysgerminoma Of Ovary: ACE, BRCA1, BRCA2, KIT, PTEN
  A dysgerminoma that is located_in the ovary. (Human Disease Ontology, DOID_5511)
Bladder Trabeculation: PIGN
Fusion-Positive Rhabdomyosarcoma: CDK4, FOXO1, MAP3K10, MPST, MSTO1
